GO term: response to vitamin B6
Species: Homo sapiens
Database: Gene Ontology annotations
Description: Any process that results in a change in state or activity of a cell or an organism (in terms of movement, secretion, enzyme production, gene expression, etc.) as a result of a vitamin B6 stimulus. Vitamin B6 encompasses pyridoxal, pyridoxamine and pyridoxine and the active form, pyridoxal phosphate.
Identifier: GO:0034516
Parent terms: is a response to vitamin; is a response to nitrogen compound; is a response to oxygen-containing compound
Aspect: biological process
Evidence codes: IEA electronic annotation; IMP mutant phenotype; NAS non-traceable author statement

Genes annotated directly (7):
- BRCC3 (BRCA1/BRCA2-containing complex subunit 3): involved in, NAS PMID:31142841
- BABAM2 (BRISC and BRCA1 A complex member 2): involved in, NAS PMID:31142841
- SHMT2 (serine hydroxymethyltransferase 2): involved in, NAS PMID:31142841
- BABAM1 (BRISC and BRCA1 A complex member 1): involved in, NAS PMID:31142841
- ABRAXAS2 (abraxas 2, BRISC complex subunit): involved in, NAS PMID:31142841
- KYNU (kynureninase): involved in, IMP PMID:1939450
- ALPL (alkaline phosphatase, biomineralization associated): involved in, IEA

Complexes and other annotated entities (1):
- BRISC-SHMT2 complex: involved in, NAS PMID:31142841
